Curated gene-disease associations, Comparative Toxicogenomics Database
Organism: Homo sapiens
Each line gives the genes, then the name.

CLCN4 (OMIM 300114) -> RAYNAUD-CLAES SYNDROME
NPHP3 (OMIM 208540) -> RENAL-HEPATIC-PANCREATIC DYSPLASIA 1
COL4A1 (OMIM 180000) -> RETINAL ARTERIES, TORTUOSITY OF
MIR204 (OMIM 616722) -> RETINAL DYSTROPHY AND IRIS COLOBOMA WITH OR WITHOUT CATARACT
TUB (OMIM 616188) -> RETINAL DYSTROPHY AND OBESITY
ITM2B (OMIM 616079) -> RETINAL DYSTROPHY WITH INNER RETINAL DYSFUNCTION AND GANGLION CELL ABNORMALITIES
RCBTB1 (OMIM 617175) -> RETINAL DYSTROPHY WITH OR WITHOUT EXTRAOCULAR ANOMALIES
RBP4 (OMIM 615147) -> RETINAL DYSTROPHY, IRIS COLOBOMA, AND COMEDOGENIC ACNE SYNDROME
RDH11 (OMIM 616108) -> RETINAL DYSTROPHY, JUVENILE CATARACTS, AND SHORT STATURE SYNDROME
OFD1 (OMIM 300424) -> RETINITIS PIGMENTOSA 23
FAM161A (OMIM 606068) -> RETINITIS PIGMENTOSA 28
MERTK (OMIM 613862) -> RETINITIS PIGMENTOSA 38
USH2A (OMIM 613809) -> RETINITIS PIGMENTOSA 39
PDE6B (OMIM 613801) -> RETINITIS PIGMENTOSA 40
PDE6A (OMIM 613810) -> RETINITIS PIGMENTOSA 43
RGR (OMIM 613769) -> RETINITIS PIGMENTOSA 44
CNGB1 (OMIM 613767) -> RETINITIS PIGMENTOSA 45
SAG (OMIM 613758) -> RETINITIS PIGMENTOSA 47
GUCA1B (OMIM 613827) -> RETINITIS PIGMENTOSA 48
CNGA1 (OMIM 613756) -> RETINITIS PIGMENTOSA 49
BEST1 (OMIM 613194) -> RETINITIS PIGMENTOSA 50
TTC8 (OMIM 613464) -> RETINITIS PIGMENTOSA 51
PCARE (OMIM 613428) -> RETINITIS PIGMENTOSA 54
ARL6 (OMIM 613575) -> RETINITIS PIGMENTOSA 55
IMPG2 (OMIM 613581) -> RETINITIS PIGMENTOSA 56
PDE6G (OMIM 613582) -> RETINITIS PIGMENTOSA 57
ZNF513 (OMIM 613617) -> RETINITIS PIGMENTOSA 58
DHDDS (OMIM 613861) -> RETINITIS PIGMENTOSA 59
PRPF6 (OMIM 613983) -> RETINITIS PIGMENTOSA 60
CLRN1 (OMIM 614180) -> RETINITIS PIGMENTOSA 61
MAK (OMIM 614181) -> RETINITIS PIGMENTOSA 62
RBP3 (OMIM 615233) -> RETINITIS PIGMENTOSA 66
NEK2 (OMIM 615565) -> RETINITIS PIGMENTOSA 67
SLC7A14 (OMIM 615725) -> RETINITIS PIGMENTOSA 68
KIZ (OMIM 615780) -> RETINITIS PIGMENTOSA 69
PRPF4 (OMIM 615922) -> RETINITIS PIGMENTOSA 70
IFT172 (OMIM 616394) -> RETINITIS PIGMENTOSA 71
ZNF408 (OMIM 616469) -> RETINITIS PIGMENTOSA 72
HGSNAT (OMIM 616544) -> RETINITIS PIGMENTOSA 73
BBS2 (OMIM 616562) -> RETINITIS PIGMENTOSA 74
